Increased B-1 B Cell Number MP:0004977
Mus musculus, Enrichr library MGI Mammalian Phenotype Level 4 2024

Set type: genes associated with a phenotype
Resource: http://www.informatics.jax.org/

Genes (29):
Atm, Bach2, Bcl3, Ccr6, Cd22, Cd72, Cxcl13, Dicer1, Dock2, Elmo1, Ighm, Ikzf1, Inpp5d, Irf1, Klhl6, LILRA3, Lmbr1l, Ltbr, Lyn, Mir150, Nfkb2, Pax5, Pdcd1, Ptpn6, Ptprc,
Rac2, Sh2b2, Siglecg, Spi1
